Organism: Saccharomyces cerevisiae S288C
Source: Alliance of Genome Resources disease annotations
Evidence codes: IEA electronic annotation

Associated genes (1):
- TEP1 (putative phosphatidylinositol-3,4,5-trisphosphate 3-phosphatase): implicated via orthology, IEA based on PTEN (Hsa)

Further genes annotated to more specific terms (14):
COQ6, ELG1, GIS1, IRA1, IRA2, PPX1, RAD3, RPH1, SFH1, SME1, SNF5, SRO7, SRO77, YNK1

Disease: peripheral nervous system neoplasm
A nervous system cancer that is located in the peripheral nervous system.
Identifier: DOID:1192
Synonyms: neoplasm of peripheral nerve; peripheral nerve neoplasm; peripheral nerve neoplasms; Peripheral Nerve Neoplasms, Benign; Peripheral Nerve Neoplasms, Malignant; Peripheral Nerve Neoplastic Infiltration
Parent terms: is a nervous system cancer; is a peripheral nervous system disease; is a Nervous System Neoplasms
Child terms with annotated genes: autonomic nervous system neoplasm (4); cranial nerve malignant neoplasm (2); peripheral nerve sheath neoplasm (9); Nerve Sheath Neoplasms (11)
